MP:0008079 decreased CD8-positive, alpha-beta T cell number
Mus musculus, Enrichr library MGI Mammalian Phenotype 2017

Set type: genes associated with a phenotype

Genes (134):
- Acp2 (acid phosphatase 2, lysosomal)
- Aldh2 (aldehyde dehydrogenase 2, mitochondrial)
- Alg13 (asparagine-linked glycosylation 13)
- Arhgef6 (Rac/Cdc42 guanine nucleotide exchange factor 6)
- Aspm (abnormal spindle microtubule assembly)
- Atm (ataxia telangiectasia mutated)
- B2m (beta-2 microglobulin)
- Bcl2 (B cell leukemia/lymphoma 2)
- Bclaf1 (BCL2-associated transcription factor 1)
- C9ORF142
- Cadm1 (cell adhesion molecule 1)
- Ccr1 (C-C motif chemokine receptor 1)
- Ccr6 (C-C motif chemokine receptor 6)
- Cd247 (CD247 antigen)
- Cd274 (CD274 antigen)
- Cd3d (CD3 antigen, delta polypeptide)
- Cd3g (CD3 antigen, gamma polypeptide)
- Cd70 (CD70 antigen)
- Cd8a (CD8 subunit alpha)
- Cd8b1 (CD8 subunit beta 1)
- Cdk6 (cyclin dependent kinase 6)
- Clec10a (C-type lectin domain family 10, member A)
- Cog6 (component of oligomeric golgi complex 6)
- Coro1a (coronin, actin binding protein 1A)
- Cxcl10 (C-X-C motif chemokine ligand 10)
- Cxcr2 (C-X-C motif chemokine receptor 2)
- Cyld (CYLD lysine 63 deubiquitinase)
- Dgkz (diacylglycerol kinase zeta)
- Diaph1 (diaphanous related formin 1)
- Dll1 (delta like canonical Notch ligand 1)
- Dock2 (dedicator of cyto-kinesis 2)
- Dock8 (dedicator of cytokinesis 8)
- Elk4 (ETS transcription factor ELK4)
- Esr1 (estrogen receptor 1 (alpha))
- Ets1 (Ets proto-oncogene 1, transcription factor)
- Fam234b (family with sequence similarity 234, member B)
- Fas (Fas cell surface death receptor)
- Fbxo7 (F-box protein 7)
- Gimap6 (GTPase, IMAP family member 6)
- Gmds (GDP-mannose 4, 6-dehydratase)
- Gper1 (G protein-coupled estrogen receptor 1)
- Grap2 (GRB2-related adaptor protein 2)
- Grk6 (G protein-coupled receptor kinase 6)
- Hax1 (HCLS1 associated X-1)
- Hivep2 (human immunodeficiency virus type I enhancer binding protein 2)
- HLA-A
- HLA-DQB1
- Id2 (inhibitor of DNA binding 2)
- Ifngr1 (interferon gamma receptor 1)
- Ifnlr1 (interferon lambda receptor 1)
- Ighm (immunoglobulin heavy constant mu)
- Il15 (interleukin 15)
- Il15ra (interleukin 15 receptor, alpha chain)
- Il2rb (interleukin 2 receptor, beta chain)
- Il2rg (interleukin 2 receptor, gamma chain)
- Il7r (interleukin 7 receptor)
- Irf1 (interferon regulatory factor 1)
- Itgal (integrin alpha L)
- Jak3 (Janus kinase 3)
- Kdelr1 (KDEL (Lys-Asp-Glu-Leu) endoplasmic reticulum protein retention receptor 1)
- Klrc1 (killer cell lectin-like receptor subfamily C, member 1)
- Kras (Kras proto-oncogene, GTPase)
- Lbr (lamin B receptor)
- Lck (lck proto-oncogene, Src family tyrosine kinase)
- Lcp2 (lymphocyte cytosolic protein 2)
- Lig4 (ligase IV, DNA, ATP-dependent)
- Lrfn2 (leucine rich repeat and fibronectin type III domain containing 2)
- Mcf2l (mcf.2 transforming sequence-like)
- Mcl1 (myeloid cell leukemia sequence 1)
- Mmp19 (matrix metallopeptidase 19)
- Msi2 (musashi RNA-binding protein 2)
- Ncaph2 (non-SMC condensin II complex, subunit H2)
- Nckap1l (NCK associated protein 1 like)
- Ndst3 (N-deacetylase/N-sulfotransferase (heparan glucosaminyl) 3)
- Nfkbia (nuclear factor of kappa light polypeptide gene enhancer in B cells inhibitor, alpha)
- Npy1r (neuropeptide Y receptor Y1)
- Nr3c1 (nuclear receptor subfamily 3, group C, member 1)
- P2rx5 (purinergic receptor P2X, ligand-gated ion channel, 5)
- Pax1 (paired box 1)
- Pbx1 (pre B cell leukemia homeobox 1)
- Pdcd1 (programmed cell death 1)
- Pdcd1lg2 (programmed cell death 1 ligand 2)
- Pik3cg (phosphatidylinositol-4,5-bisphosphate 3-kinase catalytic subunit gamma)
- Pla2g10 (phospholipase A2, group X)
- Pnp (purine-nucleoside phosphorylase)
- Ppm1d (protein phosphatase 1D magnesium-dependent, delta isoform)
- Prkab1 (protein kinase, AMP-activated, beta 1 non-catalytic subunit)
- Prkch (protein kinase C, eta)
- Prkcq (protein kinase C, theta)
- Prkdc (protein kinase, DNA activated, catalytic polypeptide)
- Prss50 (serine protease 50)
- Psmb10 (proteasome (prosome, macropain) subunit, beta type 10)
- Psmb9 (proteasome (prosome, macropain) subunit, beta type 9 (large multifunctional peptidase 2))
- Ptprc (protein tyrosine phosphatase receptor type C)
- Rag1 (recombination activating 1)
- Rasa3 (RAS p21 protein activator 3)
- Rasgrp1 (RAS guanyl releasing protein 1)
- Rassf2 (Ras association (RalGDS/AF-6) domain family member 2)
- Rel (Rel proto-oncogene, NFKB subunit)
- Rhoh (ras homolog family member H)
- Rnf8 (ring finger protein 8)
- Rorc (RAR-related orphan receptor gamma)
- Runx1 (runt related transcription factor 1)
- Ruvbl2 (RuvB-like AAA ATPase 2)
- SERF1A
- Sgms1 (sphingomyelin synthase 1)
- Sgpl1 (sphingosine phosphate lyase 1)
- Sirt1 (sirtuin 1)
- Slfn2 (schlafen 2)
- Spi1 (Spi-1 proto-oncogene)
- Spns2 (SPNS lysolipid transporter 2, sphingosine-1-phosphate)
- St8sia1 (ST8 alpha-N-acetyl-neuraminide alpha-2,8-sialyltransferase 1)
- Stat5b (signal transducer and activator of transcription 5B)
- Stk4 (serine/threonine kinase 4)
- Tap1 (transporter 1, ATP-binding cassette, sub-family B (MDR/TAP))
- Tap2 (transporter 2, ATP-binding cassette, sub-family B (MDR/TAP))
- Tapbp (TAP binding protein)
- Tcf7 (transcription factor 7, T cell specific)
- Tcra (T cell receptor alpha chain)
- Tcrb (T cell receptor beta chain)
- Tespa1 (thymocyte expressed, positive selection associated 1)
- Themis (thymocyte selection associated)
- THUMPD3-AS1
- Ticam1 (TIR domain containing adaptor molecule 1)
- Tram2 (translocating chain-associating membrane protein 2)
- Txnip (thioredoxin interacting protein)
- Usp12 (ubiquitin specific peptidase 12)
- Vav1 (vav guanine nucleotide exchange factor 1)
- Zap70 (zeta-chain (TCR) associated protein kinase)
- Zbtb1 (zinc finger and BTB domain containing 1)
- Zbtb7b (zinc finger and BTB domain containing 7B)
- Zeb1 (zinc finger E-box binding homeobox 1)
- Zfp335 (zinc finger protein 335)
- ZNF565
